Set: positive regulation of vascular permeability
Species: Homo sapiens
Database: Harmonizome dataset GO Biological Process Annotations 2023
Description: Any process that increases the extent to which blood vessels can be pervaded by fluid. (Gene Ontology, GO_0043117)
Link: http://amigo.geneontology.org/amigo/term/GO_0043117
Set type: biological process
Association: gene-biological process associations from curated gene annotations
Measurement: association by literature curation

Genes (12):
ANGPT1 BMP6 FGFBP3 OCLN PDE2A PDE3A TGFB1 TJP1 TJP2 TJP3 TRPV4 VEGFA
